# Chandelier Neuron CL0000617

Organism: Homo sapiens
Source: Enrichr library Azimuth Cell Types 2021
Set type: marker genes of a cell type
Resource: https://azimuth.hubmapconsortium.org/

Genes (10):
- ADAMTS5 (ADAM metallopeptidase with thrombospondin type 1 motif 5)
- COL15A1 (collagen type XV alpha 1 chain)
- COL21A1 (collagen type XXI alpha 1 chain)
- HTR1F (5-hydroxytryptamine receptor 1F)
- NOG (noggin)
- NPNT (nephronectin)
- PLEKHH2 (pleckstrin homology, MyTH4 and FERM domain containing H2)
- PTHLH (parathyroid hormone like hormone)
- SRGAP1 (SLIT-ROBO Rho GTPase activating protein 1)
- TAFA4 (TAFA chemokine like family member 4)
